# PMC5842026-mmc3.xlsx-tfbs 72H dn-Factor Name

Organism: Homo sapiens
Source: Enrichr library Rummagene signatures
Set type: gene sets mined from supplementary tables of open-access papers
Resource: https://rummagene.com/

Labelled down (52):
ATF3, BCL6, BHLHE40, CEBPB, CUX2, DBP, E2F2, EGR1, EGR3, ELF3, ELK4, EPAS1, ETV3, ETV5, FLI1, GRHL1, GTF2I, GTF2IRD1, HES1, HIC1, HIF1A, HINFP, HOMEZ, IRF1, IRF2,
IRF9, JUN, KLF3, MAF, MYB, NFE2L2, NFKB1, NR3C1, NR4A2, PRDM1, RARG, REST, RFX1, RXRA, SMAD5, SOAT1, SPI1, STAT1, STAT3, STAT4, STAT5A, TBX21, TEAD4, TFEB, TP53,
XBP1, ZBTB14

Study: PMC5842026
